# PD129308

Organism: Homo sapiens
Source: Probes & Drugs

Targets (4):
- GRIN1 (glutamate ionotropic receptor NMDA type subunit 1): cellular pActivity 7.02
- GRIN2A (glutamate ionotropic receptor NMDA type subunit 2A): cellular pActivity 6.26
- GRIN2B (glutamate ionotropic receptor NMDA type subunit 2B): cellular pActivity 6.51
- GRIN2C (glutamate ionotropic receptor NMDA type subunit 2C): cellular pActivity 7.02
